GO term: endopeptidase regulator activity
Species: Caenorhabditis elegans
Database: Gene Ontology annotations
Description: Binds to and modulates the activity of a peptidase, any enzyme that hydrolyzes nonterminal peptide bonds in polypeptides.
Identifier: GO:0061135
Parent terms: is a peptidase regulator activity
Child terms with annotated genes: endopeptidase inhibitor activity (64); endopeptidase activator activity (5)
Aspect: molecular function
Evidence codes: IEA electronic annotation

Genes annotated directly (2):
- csp-2 (Putative inactive caspase subunit p14): enables, IEA
- csp-3 (Non-catalytic caspase homolog csp-3): enables, IEA

Further genes annotated to more specific terms (67):
- agr-1 (Agrin)
- B0222.5 (BPTI/Kunitz inhibitor domain-containing protein)
- bli-5 (Kunitz-type protein bli-5)
- C02F12.5 (BPTI/Kunitz inhibitor domain-containing protein C02F12.5)
- C08G9.2 (uncharacterized protein)
- C10G8.2 (BPTI/Kunitz inhibitor domain-containing protein)
- C10G8.3 (BPTI/Kunitz inhibitor domain-containing protein)
- C34F6.1 (BPTI/Kunitz inhibitor domain-containing protein)
- C39B5.5 (Cystatin domain-containing protein)
- C49H3.16 (BPTI/Kunitz inhibitor domain-containing protein)
- C54D10.10 (BPTI/Kunitz inhibitor domain-containing protein)
- ced-3 (Cell death protein 3 subunit p17)
- ced-4 (Cell death protein 4)
- cpg-23 (BPTI/Kunitz inhibitor domain-containing protein)
- cpi-1 (Cystatin cpi-1)
- cpi-2 (Cystatin cpi-2)
- cri-2 (Putative metalloproteinase inhibitor tag-225)
- crim-1 (Cysteine-rich motor neuron 1 protein;Cysteine-rich motor neuron 1 protein-like)
- E01G6.1 (BPTI/Kunitz inhibitor domain-containing protein)
- F13D2.1 (Alpha-2-macroglobulin domain-containing protein)
- F22E12.1 (BPTI/Kunitz inhibitor domain-containing protein)
- F29G6.1 (Kazal-like domain-containing protein)
- F30H5.3 (BPTI/Kunitz inhibitor domain-containing protein)
- F32D8.7 (BPTI/Kunitz inhibitor domain-containing protein)
- F47E1.2 (Solute carrier organic anion transporter family member)
- F47E1.4 (Solute carrier organic anion transporter family member)
- F53B1.8 (Solute carrier organic anion transporter family member)
- K02G10.5 (Solute carrier organic anion transporter family member)
- K10D3.4 (BPTI/Kunitz inhibitor domain-containing protein)
- K11D12.11 (BPTI/Kunitz inhibitor domain-containing protein)
- K11D12.13 (BPTI/Kunitz inhibitor domain-containing protein)
- K11D12.6 (BPTI/Kunitz inhibitor domain-containing protein)
- K11D12.7 (BPTI/Kunitz inhibitor domain-containing protein)
- K12G11.6 (BPTI/Kunitz inhibitor domain-containing protein)
- mec-1 (BPTI/Kunitz inhibitor domain-containing protein;CRE-MEC-1 protein;Papilin)
- mec-9 (Kunitz/Bovine pancreatic trypsin inhibitor domain protein)
- mig-6 (Papilin)
- mlt-11 (Papilin)
- piit-1 (BPTI/Kunitz inhibitor domain-containing protein)
- psme-3 (Proteasome activator PA28 C-terminal domain-containing protein;Proteasome activator complex subunit 3)
- R12A1.3 (BPTI/Kunitz inhibitor domain-containing protein;Kunitz/Bovine pancreatic trypsin inhibitor domain protein)
- rpn-13 (Proteasomal ubiquitin receptor ADRM1 homolog)
- spon-1 (Spondin-1)
- srp-1 (Serpin domain-containing protein)
- srp-2 (Serpin domain-containing protein)
- srp-3 (Serpin domain-containing protein)
- srp-6 (Serpin domain-containing protein)
- srp-7 (Serpin domain-containing protein)
- srp-8 (Serpin domain-containing protein)
- T21D12.12 (BPTI/Kunitz inhibitor domain-containing protein)
- T21D12.7 (BPTI/Kunitz inhibitor domain-containing protein)
- T22F7.3 (BPTI/Kunitz inhibitor domain-containing protein)
- tag-196 (Cathepsin F)
- tag-290 (BPTI/Kunitz inhibitor domain-containing protein)
- tep-1 (TEP1-F)
- timp-1 (NTR domain-containing protein)
- W05B2.2 (BPTI/Kunitz inhibitor domain-containing protein)
- Y43F8B.3 (BPTI/Kunitz inhibitor domain-containing protein)
- Y49G5A.1 (BPTI/Kunitz inhibitor domain-containing protein)
- Y55F3BR.2 (BPTI/Kunitz inhibitor domain-containing protein;EB domain-containing protein)
- Y57E12AR.1 (BPTI/Kunitz inhibitor domain-containing protein)
- Y70G10A.3 (Solute carrier organic anion transporter family member)
- ZC504.1 (BPTI/Kunitz inhibitor domain-containing protein)
- ZC84.1 (uncharacterized protein)
- ZC84.6 (BPTI/Kunitz inhibitor domain-containing protein)
- ZK287.4 (BPTI/Kunitz inhibitor domain-containing protein)
- ZK813.6 (Kazal-like domain-containing protein)
